Organism: Homo sapiens
Source: Enrichr library GWAS Catalog 2025
Set type: genes mapped to variants associated with a trait
Resource: https://www.ebi.ac.uk/gwas

Genes (9):
EMX2, GRM5, HERC2, IRF4, OCA2, SERPINI1, SLC24A5, SLC45A2, TYR

Gene set: SKIN, HAIR AND EYE PIGMENTATION (MULTIVARIATE ANALYSIS)
